Organism: Homo sapiens
Source: Alliance of Genome Resources disease annotations
Evidence codes: IAGP association of genotype and phenotype

Associated genes (1):
- HYAL2 (hyaluronidase 2): implicated, IAGP

Disease: Muggenthaler-Chowdhury-Chioza syndrome
A syndrome characterized by craniofacial dysmorphism, most consistently hypertelorism and a broad flat nose, myopia, and variable additional features including congenital cardiac anomalies, orofacial clefting, and hearing loss that has material basis in homozygous or compound heterozygous mutation in the HYAL2 gene on chromosome 3p21.
Identifier: DOID:0070805
Synonyms: FRONTONASAL DYSPLASIA AND MYOPIA WITH OR WITHOUT CARDIAC MALFORMATION AND CLEFT LIP/PALATE; HYAL2-RELATED DISORDER; MCCS
Parent terms: is a autosomal recessive disease; is a syndrome
